Transcription factor: ZNF621 (zinc finger protein 621)
Species: Homo sapiens
Database: ChEA3 tissue library, muscle
Content: genes co-expressed with the factor in samples of this tissue

Co-expressed genes (300):
ZNF37A, ALPK1, GK5, CCDC144BP, VPS13B, ZNF37BP, CLN5, DDHD1, ZNF780A, POU5F2, TIGD1, ZNF470, CA5B, EFHC1, PUS7L, RP11-484L7.2, FMO5, PDE12, SHPRH, ZNF562, SLC35A3, ZNF347, TMC2, SMAD2, RP11-646I6.3,
UGT1A1, ADAM32, ERVW-1, KIAA0825, RAD51D, SZT2, GOLGA2P5, TRIM4, SPATA6L, RP11-124L9.2, CSPG4P12, CHP2, ATXN3, POC1B, C2orf81, PRDM5, TTC34, CTCFL, HELB, SFT2D2, NOPCHAP1, SERPINA10, HLA-L, MCM9, ZNF224,
PGBD2, GLB1L3, TEX35, LCLAT1, FBXO15, GCSAML, ZNF225, ANKLE1, ACSBG1, ZNF773, WHAMMP3, ZNF26, LHFPL5, ZNF493, CCDC144A, ZNF585B, C12orf76, RP11-386I23.1, SLFN12L, CEP43, RPAP2, RP11-453N18.1, MMS22L, AGO3, CCDC30,
ZNF200, TEX9, METTL8, TTC39B, EFCAB5, ZNF675, SFXN2, C4BPB, SLC30A4, PDE6A, FAM227A, REL, FCRL5, B4GALNT2, ZNF891, TPH2, NAPG, HSD17B2, INTU, PEAK1, AP3B2, PFN1P2, ZNF426, CFAP69, TSPAN19,
TCAF2, GOLGA2P11, DELEC1, RP11-749H20.3, TYW5, ITK, ZNF506, SCART1, KRABD5, NPAP1, SRD5A1, SGK3, ZNF430, ARHGAP15, MTRFR, GALR1, IRAK1BP1, RP11-9J18.1, TMEM236, ALG11, CCDC171, ZNF480, GVQW1, HYKK, ACSM2A,
AC000367.1, RP11-307A17.2, SSTR2, NPFFR1, MAGI2, KIR3DX1, CEP126, GSTO2, FBXL20, PPIP5K2, CRYBB2P1, FOXL2NB, ZDHHC15, ZNF471, SLC14A2, ZNF101, RP11-226E21.4, NEGR1, RILPL2, PPP5D1P, MTAP, IGFL4, ANGEL2, NXNL2, SHC4,
OLA1P3, INTS6, GPALPP1, MBD5, ADGRF1, HTRA4, SULT1C5P, TRAPPC3L, KYNU, EPPIN, ZNF519, CTD-2554C21.2, USP8, CDKL5, CYB5R4, RP11-455G16.1, PLEKHD1, ZNF670-ZNF695, LRRC74B, LINC02898, TBCK, SLC27A5, RP11-47I22.4, FRK, DISP2,
HLA-DQA1, LRRC57, TSPAN10, CCDC125, IKZF3, APOL4, CCDC122, XRCC2, P2RX4, PATE4, CLEC2D, ATP9B, XAF1, PLPP2, KLF8, TBC1D32, ADH4, FAM120C, ZC3H11D, CPN2, IQCF3, ZNF717, FER, AP002962.1, CATSPER2,
KLRD1, SPEF2, CASP8, FAM221A, RP11-536C10.3, AL023806.1, KATNAL2, CCDC169, FNTA, ZSCAN30, CYP3A5, DNAI4, EFCAB6, WHAMMP2, WTIP, TMEM154, ZNF660, THUMPD1, SCG3, ODF2L, NIBAN3, AC008072.1, RBM28, FAM241A, FAM228B,
CYB5R5, SANBR, PEX26, POFUT3, CCDC144CP, USP49, CCDC148, ZNF440, NOX5, ZNF557, APOL6, SACK1F, EFCAB3, C8orf34, TMEM106B, TCTN1, FAM47E, KIAA1328, LINS1, SPTLC3, EYS, EFCAB12, ZNF765, USP33, KIF6,
SLC35E3, ABHD12B, FSIP2, RDH16, NAALADL2, ZNF483, KIAA2012, ANXA13, SLC35D4, FCRL1, ZNF445, ZNF382, RNASEL, LY9, BCAS4, RUFY2, FBXO22, RSPRY1, NWD1, UNC80, ZNF812P, MCF2L2, WDPCP, CHST12, ZNF674,
SIGLEC8, LECT2, AP000705.8, LCN15, ZNF736, NBPF9, ZNF429, RP5-1000K24.2, CD180, CYP46A1, THADA, IYD, CFL1P1, RP11-74M13.4, SCD5, UTS2B, RP11-169L17.3, NME7, ZNF280D, MTO1, DGKE, SCN1A, ZKSCAN3, ZNF549, CFAP221
